abnormal trabecular bone thickness
Mus musculus, Mouse Genome Informatics, Mammalian Phenotype annotations of single-gene genotypes

anomaly in the width of bone that has a lattice-like or spongy structure

Identifier: MP:0009345
Synonyms: abnormal cancellous bone thickness; abnormal spongy bone thickness; abnormal spongy spongiosa thickness; abnormal spongy substance thickness; abnormal substantia trabecularis thickness
Parent terms: is a abnormal trabecular bone morphology
Child terms with annotated genes: decreased trabecular bone thickness (59); increased trabecular bone thickness (42)

Genes whose perturbation gives this phenotype (2):
- Pdk4 (pyruvate dehydrogenase kinase, isoenzyme 4): Pdk4<tm1Tok>/Pdk4<tm1Tok> PMID:21803180
- Nos3 (nitric oxide synthase 3, endothelial cell): Nos3<tm1Plh>/Nos3<tm1Plh> PMID:11141498

Further genes annotated to more specific terms (97):
- Abhd5 (abhydrolase domain containing 5)
- Ager (advanced glycosylation end product-specific receptor)
- Agtr2 (angiotensin II receptor, type 2)
- Akr1a1 (aldo-keto reductase family 1, member A1)
- Alpl (alkaline phosphatase, liver/bone/kidney)
- Ano5 (anoctamin 5)
- Atp6v1h (ATPase, H+ transporting, lysosomal V1 subunit H)
- Casp3 (caspase 3)
- Cav1 (caveolin 1, caveolae protein)
- Ccdc154 (coiled-coil domain containing 154)
- Ccn2 (cellular communication network factor 2)
- Ccr2 (C-C motif chemokine receptor 2)
- Cd47 (CD47 antigen (Rh-related antigen, integrin-associated signal transducer))
- Cebpb (CCAAT/enhancer binding protein beta)
- Chad (chondroadherin)
- Chsy1 (chondroitin sulfate synthase 1)
- Cisd2 (CDGSH iron sulfur domain 2)
- Clcn7 (chloride channel, voltage-sensitive 7)
- Cldn18 (claudin 18)
- Clec11a (C-type lectin domain family 11, member a)
- Clec2d (C-type lectin domain family 2, member d)
- Cnot3 (CCR4-NOT transcription complex, subunit 3)
- Col1a1 (collagen, type I, alpha 1)
- Creb3l1 (cAMP responsive element binding protein 3-like 1)
- Csf1 (colony stimulating factor 1 (macrophage))
- Cthrc1 (collagen triple helix repeat containing 1)
- Dpp3 (dipeptidylpeptidase 3)
- Ebf1 (early B cell factor 1)
- Fam20c (FAM20C, golgi associated secretory pathway kinase)
- Fgfr3 (fibroblast growth factor receptor 3)
- Gas5 (growth arrest specific 5)
- Hfe (homeostatic iron regulator)
- Hgs (HGF-regulated tyrosine kinase substrate)
- Hivep3 (human immunodeficiency virus type I enhancer binding protein 3)
- Htra1 (HtrA serine peptidase 1)
- hydro
- Ibsp (integrin binding sialoprotein)
- Id1 (inhibitor of DNA binding 1, HLH protein)
- Idh2 (isocitrate dehydrogenase 2 (NADP+), mitochondrial)
- Ifngr1 (interferon gamma receptor 1)
- Ighm (immunoglobulin heavy constant mu)
- Il10 (interleukin 10)
- Il20ra (interleukin 20 receptor, alpha)
- Il6st (interleukin 6 signal transducer)
- Inpp4b (inositol polyphosphate-4-phosphatase, type II)
- Inpp5d (inositol polyphosphate-5-phosphatase D)
- Irs1 (insulin receptor substrate 1)
- Itgb3 (integrin beta 3)
- Itln1 (intelectin 1 (galactofuranose binding))
- Lgals3 (lectin, galactose binding, soluble 3)
- Lrp4 (low density lipoprotein receptor-related protein 4)
- Lrrk1 (leucine-rich repeat kinase 1)
- Mecom (MDS1 and EVI1 complex locus)
- Mgp (matrix Gla protein)
- Mir185 (microRNA 185)
- Mir338 (microRNA 338)
- Naca (nascent polypeptide-associated complex alpha polypeptide)
- Nfix (nuclear factor I/X)
- Nlrp3 (NLR family, pyrin domain containing 3)
- Nos1 (nitric oxide synthase 1, neuronal)
- Notch2 (notch 2)
- Npffr2 (neuropeptide FF receptor 2)
- Nppc (natriuretic peptide type C)
- Npy2r (neuropeptide Y receptor Y2)
- P3h1 (prolyl 3-hydroxylase 1)
- Pcdh7 (protocadherin 7)
- Pgr (progesterone receptor)
- Plcg2 (phospholipase C, gamma 2)
- Ppib (peptidylprolyl isomerase B)
- Prkaca (protein kinase, cAMP dependent, catalytic, alpha)
- Rab33b (RAB33B, member RAS oncogene family)
- Rassf2 (Ras association (RalGDS/AF-6) domain family member 2)
- Runx2 (runt related transcription factor 2)
- Runx3 (runt related transcription factor 3)
- Sbno2 (strawberry notch 2)
- Scube2 (signal peptide, CUB domain, EGF-like 2)
- Selenow (selenoprotein W)
- Sh3bp2 (SH3-domain binding protein 2)
- Slc10a7 (solute carrier family 10 (sodium/bile acid cotransporter family), member 7)
- Snx10 (sorting nexin 10)
- Socs2 (suppressor of cytokine signaling 2)
- Sost (sclerostin)
- Spp1 (secreted phosphoprotein 1)
- Suco (SUN domain containing ossification factor)
- Terc (telomerase RNA component)
- Thra (thyroid hormone receptor alpha)
- Thrb (thyroid hormone receptor beta)
- Tmem178 (transmembrane protein 178)
- Tmem263 (transmembrane protein 263)
- Tmem64 (transmembrane protein 64)
- Tnfrsf11a (tumor necrosis factor receptor superfamily, member 11a, NFKB activator)
- Tnfsf11 (tumor necrosis factor (ligand) superfamily, member 11)
- Trpv5 (transient receptor potential cation channel, subfamily V, member 5)
- Wdr4 (WD repeat domain 4)
- Wwox (WW domain-containing oxidoreductase)
- Xylt1 (xylosyltransferase 1)
- Zfp467 (zinc finger protein 467)
